# Necrotizing fasciitis

Organism: Homo sapiens
Source: DisGeNET, all sources
Class: Disease or Syndrome

Score below 0.1, mostly text-mined (24):
GAST GALNS MYOM2 PAGR1 CD46 ALB C4BPA C4BPB CRP LRRC32 GNAO1 HLA-DQB1 HLA-DQB2 HLA-DRB1 HMGCR CXCL8 RAB3IL1 LAP RECK SLC9A6 AAK1 FOXP3 HAMP RBM45

UMLS: C0238124
